Organism: Macaca mulatta
Source: Gene Ontology annotations
Aspect: molecular function
Evidence codes: IBA biological aspect of ancestor; IEA electronic annotation

Genes annotated directly (3):
- CASK: enables, IEA
- GUK1: enables, IEA; IBA
- MPP1 (MAGUK p55 scaffold protein 1): enables, IEA

GO term: GMP kinase activity
Catalysis of the reaction: ATP + GMP = ADP + GDP.
Identifier: GO:0004385
Parent terms: is a nucleoside monophosphate kinase activity
